Glomus jugulare tumors
Homo sapiens, Enrichr library Rare Diseases AutoRIF ARCHS4 Predictions

Set type: genes associated with a disease
Resource: https://amp.pharm.mssm.edu/geneshot/

Genes (200):
ABCC1, ABCD1, ABHD12, ACP2, ACP5, ADRM1, AKT1S1, ALYREF, AMDHD2, ANAPC2, ANXA11, AP1B1, AP3D1, APH1A, APOE, ARHGEF11, ATAD3A, ATXN2L, AUP1, BAG6, BAX, BCAP31, BSG, C1QA, C1QC,
CALR, CAPG, CAPNS1, CAPZB, CARM1, CCDC71, CD81, CDC37, CEBPB, CENPB, CERS2, CHERP, CHMP4B, CLCN7, CLPTM1, CLUH, CREG1, CRTAP, CTSA, CTSB, CTSD, CTSZ, CYFIP1, CYP27A1, DCAF15,
DDX54, DHX37, DNM2, EIF3B, EIF4G1, EIF5A, EMILIN2, EPOP, ERF, FBXL19, FCGRT, FHOD1, FLII, FTL, FURIN, GAA, GAK, GANAB, GATAD2A, GBA1, GM2A, GNB2, GNS, GRINA, GRN,
GSTO1, HEXB, HIRA, HM13, HNRNPL, ICAM1, IFI30, INF2, INTS1, IRAK1, ISOC2, ISY1-RAB43, KHSRP, KIAA2013, KLF16, LAMP1, LASP1, LHFPL2, LMNB2, LONP1, LRRC59, MAFG, MAN2B1, MAPKAP1, MAPKAPK2,
MGAT1, MGAT4B, MOGS, MYBBP1A, MYO9B, NACC1, NAGLU, NCLN, NECTIN2, NELFB, NINJ1, NOMO1, NOMO2, NOP9, NUCB1, OGFR, P4HB, PACSIN2, PDXK, PES1, PHRF1, PI4K2A, PIM3, PKM, PLAUR,
PLCB3, PLEKHM2, PLEKHO2, PLXND1, PNPLA6, PPARD, PPIF, PPP6R1, PRKCSH, PRPF19, PSAP, PTBP1, PTPA, PXDC1, RAB20, RAB35, RAB5C, RAB7B, RAPGEF1, REXO1, RNH1, RRBP1, SART1, SCAF1, SDF4,
SEC61A1, SENP3, SEPTIN9, SIRPA, SLC15A3, SLC16A3, SLC27A4, SLC39A7, SLC43A3, SLC4A2, SMG5, SPHK1, SQOR, SQSTM1, SRC, SRXN1, SUPT6H, SURF4, SZRD1, TAOK2, TFE3, TICAM1, TJP2, TKT, TMBIM1,
TMED9, TMEM127, TMEM250, TMEM259, TNIP1, TNS3, TOM1, TPD52L2, TRIM28, TRIP10, TSPAN4, TTYH3, U2AF2, UBE2M, UBTD1, UNC93B1, UPF1, USF2, VAC14, VARS1, WDR1, WDR81, XAB2, ZDHHC5, ZNF787
